Anemia
Homo sapiens, DisGeNET, all sources

UMLS: C0002871
Class: Disease or Syndrome

Score 0.3 or more (37):
- HAMP (hepcidin antimicrobial peptide)
- EPO (erythropoietin)
- GATA1 (GATA binding protein 1)
- REN (renin)
- SLC46A1 (solute carrier family 46 member 1)
- SLC40A1 (solute carrier family 40 member 1)
- HBB (hemoglobin subunit beta)
- TNF (tumor necrosis factor)
- CSF3 (colony stimulating factor 3)
- HP (haptoglobin)
- ALAS2 (5'-aminolevulinate synthase 2)
- MTHFR (methylenetetrahydrofolate reductase)
- PTH (parathyroid hormone)
- PARP1 (poly(ADP-ribose) polymerase 1)
- CSF2 (colony stimulating factor 2)
- IFNA2 (interferon alpha 2)
- IL3 (interleukin 3)
- CLEC11A (C-type lectin domain containing 11A)
- TYMS (thymidylate synthetase)
- AGT (angiotensinogen)
- CDK6 (cyclin dependent kinase 6)
- IL2 (interleukin 2)
- PRL (prolactin)
- SOD2 (superoxide dismutase 2)
- TF (transferrin)
- ACHE (acetylcholinesterase (Yt blood group))
- ATP7A (ATPase copper transporting alpha)
- GSR (glutathione-disulfide reductase)
- HOXD13 (homeobox D13)
- IGF2 (insulin like growth factor 2)
- KRAS (KRas proto-oncogene, GTPase)
- NUP98 (nucleoporin 98 and 96 precursor)
- TNFRSF10A (TNF receptor superfamily member 10a)
- ATG5 (autophagy related 5)
- ATG7 (autophagy related 7)
- SLC25A37 (solute carrier family 25 member 37)
- ASPG (asparaginase)

Score 0.1 to 0.3 (314):
IREB2, ALAD, BMP6, GPX1, HBA1, HBA2, ITPA, JAK2, TFRC, KLF1, CP, HBG2, HBG1, TTR, ACAD8, CALR, IFNG, TP53, KIT, GBA1, IL12B, MPL, TFR2, F2, STAT3,
TGFB1, ABCA1, ACVRL1, ANK1, APOA1, CAD, CASR, COX10, MECOM, FANCA, FANCB, HLA-B, IGH, LCAT, SMAD4, MARS1, MUC1, PDGFRA, PRKAR1A, RMRP, STAT5B, TERT, THRA, COQ2, SEC61A1,
TRNT1, GLRX5, TET2, MPIG6B, FIP1L1, COX4I2, ABCB7, ACTN4, ACVR1, ADA, AGXT, AK2, ALB, ALPL, AIRE, BIRC3, XIAP, ATP7B, ATRX, CCND1, BMPR1A, BRCA1, BTK, CA2, SCARB2,
LYST, CLCN7, COL7A1, COL17A1, COX6B1, COX8A, COX15, CRP, CTSK, DBH, DKC1, DNMT3B, TYMP, ECHS1, ELANE, ENG, ERBB3, ERCC2, ERCC3, EWSR1, EXT2, FANCC, FANCD2, FANCE, FANCG,
FLI1, FMO3, G6PC1, G6PD, GLA, GPT, GTF2E2, HELLS, HIF1A, HMGCL, HPGD, HPRT1, IDH1, IDH2, SP110, IFNGR1, IL2RG, IL6, IL7R, ITGA2B, ITGB3, ITGB4, ITK, KRT14, LAMA3,
LAMB3, LAMC2, LIG4, LIPA, SH2D1A, MMP1, MTRR, MT-TN, MT-TS1, MMUT, NDUFA2, COXFA4, NDUFA9, NDUFA10, NDUFB8, NDUFS1, NDUFS2, NDUFS3, NDUFV1, NDUFS4, NDUFS8, NDUFV2, NPHP1, NPM1, SLC11A2,
NUMA1, OCRL, PARN, PCCA, PCCB, PCNT, PDHA1, PEPD, PFKM, PHKA2, PHKG2, PLEC, PML, POLG, PRF1, PRKACG, PSAP, PSMB4, PSMB8, PSMB9, PTH1R, ABCD4, RAG1, RAG2, RARA,
RPL26, RPL27, RPS10, RPS15A, RPS26, RPS27, SCO1, SDHA, SDHB, SDHC, SLCO2A1, SRP54, STIM1, STK11, SURF1, TALDO1, TBCE, TBXAS1, MLX, TERC, UMPS, WFS1, WT1, XRCC4, ZBTB16,
RNF113A, FGF23, TNFSF11, STX11, TNFRSF11A, BCL10, SLC7A7, COG1, RECQL4, CRIPT, KIF23, GNA14, IFT140, ZBTB24, PLEKHM1, RBM8A, SCO2, FARSB, AASS, SLC25A13, TCIRG1, IKZF1, MAD2L2, MALT1, VPS45,
FASTKD2, KIF1B, NDUFAF3, ZBTB20, TINF2, FOXP1, IGLV10-54, OSTM1, UBE2T, SNX10, RRM2B, SMARCAL1, FOXP3, YARS2, NDUFA13, SBDS, TACO1, PHF21A, LARS1, LIPT1, RTEL1, SAMD9, BCOR, NSUN2, SARS2,
FANCL, WRAP53, PNPO, STEAP3, NOP10, FOXRED1, FERMT1, CHD7, NHP2, NDUFA12, KIF15, COG6, NLRC4, ALX4, FAM111A, NOD2, IFIH1, DCLRE1C, NABP1, ACD, VPS33A, ALG8, NDUFAF5, GNPTAB, EFL1,
USB1, TBL1XR1, NHEJ1, CTC1, PUS1, SLC19A3, FERMT3, CDCA7, COA8, SLX4, ORAI1, COX14, LYRM7, TMEM67, NDUFAF2, G6PC3, NLRP3, MYSM1, COX20, MTFMT, DNAJC21, MPLKIP, NDUFAF6, MMAA, UBR1,
UNC13D, SAMD9L, PTF1A, NPHP4, IFNL3, MMAB, STING1, IRF2BP2, NDUFS7, ERCC6L2, GTF2H5, CISD2, PET100, RN7SL263P

Score below 0.1, mostly text-mined (495):
PAEP, TMPRSS6, HFE, IFNA1, IFNA13, RPS19, ACE, DMRT1, EPAS1, IL1B, CHMP2B, ABO, IDUA, IL10, TLR9, ERFE, EPOR, JAK1, NFE2L2, PON1, TGM2, SLC19A2, SF3B1, COPD, CD59,
CEACAM5, SLC29A1, FCGR2A, GABPA, GBA1LP, GSTP1, ICAM1, IGF1, IL1A, CXCL8, IL17A, IL18, LCN2, MPO, ABCB1, PKLR, SOD1, THAS, VEGFA, SLC28A2, GDF15, HEPH, SEC23B, SLC17A5, CD274,
EGLN1, CYGB, MIR144, ABL1, ACR, AKT1, FAS, B2M, BACH1, BCL2, BMP4, CA5A, CALCR, CAT, CAV1, CAV2, CD34, CD40LG, CD47, CDKN2A, CYP2C8, CD55, DECR1, DNASE2, EGFR,
ERCC1, F10, FABP1, FLOT2, GATA2, GSTT1, HMOX1, IFNAR1, IL2RA, INSRR, KDR, EPCAM, MBL2, MTX1, NOS2, PGK1, RARS1, SCD, CCL21, SLC6A8, SLC11A1, SOAT1, TBX1, TLR4, VDR,
VWF, TNFSF10, KL, GDF11, HPSE, ASF1A, SETD2, ERVW-1, UGT1A1, NCOA5, ERVK-6, SLC28A3, FTMT, APOA5, RLS1, BPIFA4P, MIR146A, ERVK-20, NAT2, ACO1, ACTB, ADD2, ADH1B, AGRP, AHR,
AHSG, AIF1, ALCAM, ALK, ALOX5, SLC25A5, ANXA6, APCS, APOB, APOE, APOH, KLK3, FASLG, AQP1, AQP3, AR, RHOC, ARR3, ARSA, ATP2B4, ATP5F1E, AVP, BCHE, BCL6, BMP1,
VPS51, CASP3, RUNX1, RUNX1T1, CD5L, MS4A1, CD36, CD38, CD69, KIF23, CDC25A, CDH1, CDK4, CDKN1B, CDR1, CFTR, AKR1C4, CHEK1, CHI3L1, CCR4, CCR7, ABCC2, COL11A2, CRYGD, CSNK1A1,
CTLA4, CTNNB1, CUX1, CXADR, CYBB, CYP1B1, DBI, GADD45A, DDIT3, DGCR, DHFR, DMD, DNASE1, DNMT1, E2F2, S1PR1, EGR1, ADGRE1, ENO1, DMTN, EPHB6, EPHX1, ERBB2, ESR1, ETV6,
F3, F9, F11, FABP2, FABP3, FAT1, FCGR2B, FCGR3A, FCGR3B, FECH, FGF2, FHIT, FLT3, FOLH1, GAST, FUT1, FUT2, FUT3, GAS6, GDF2, CBLIF, GCLC, GNAS, GPI, GPX4,
GSTM1, H2AX, CFH, HGF, HK1, HSP90AA1, IFNA8, IFNAR2, IL1RN, IL4, CXCR1, IL9, IL12A, IL12RB1, IL13, IL15, INHA, CXCL10, ISG20, ISL1, KCNQ1, LAIR1, LCK, LEP, LGALS3BP,
LRPAP1, LTA, LTF, MAOB, MBP, SMCP, MET, KITLG, MIF, MPG, MT1E, MT-CYB, MTR, NBN, NCAM1, RPL10A, NEK1, NEO1, NFATC1, NFE2, NOS1, NOS3, CNOT3, PNP, NPC1,
NPPB, OAS1, TNFRSF11B, PDC, PDCD1, PDGFB, PDGFRB, ENPP1, PFN2, PGAM1, PGF, PIK3C2A, PIK3CA, PI4KA, PMCH, POU1F1, PPARA, PPOX, PRB1, PRCP, PTEN, PTGS2, PTPN6, PTPN11, PTPRC,
RAC1, RAC2, RASGRF1, RHD, RPS7, RPS14, RPS15, ACSM3, SCT, CCL2, CCL5, CCL19, SEA, SELP, SET, SHMT2, SIPA1, SLC4A1, SLC9A3, SLC15A1, SLC20A1, SLPI, SMN1, SMN2, SIGLEC1,
SOS1, SPG7, SPRR2C, SPTA1, SRC, SRY, TRIM21, ST13, STAT1, STAT5A, STAT6, STXBP2, TRBV20OR9-2, TEK, TFAP2A, TG, THPO, THY1, TIMP1, TLR1, TLR3, TNFRSF1A, TNFRSF1B, TOP1, TPMT,
TRV-AAC1-4, UBE2D1, UGCG, UGT1A, UQCRFS1, VAV1, VHL, BEST1, WNT2, WNT3, HBFQTL2, CUBN, NCOA4, ANC, HMGA2, TCL1A, CDR3, DYRK3, CUL4A, SMARCA5, THOC5, TP63, H2BC11, ARTN, FCGR2C,
EBAG9, LHX2, ADIPOQ, FHL5, KLK4, TCL1B, LPIN2, PCLAF, MFN2, AMMECR1, NR1I3, NR1D2, KCNE2, BCL2L11, TRIM13, RTN3, PROCR, ARL6IP5, GNLY, TXNRD2, PDLIM5, IVNS1ABP, TNFSF13B, GIPC1, PPARGC1A,
BTG3, ADRM1, ADAMTS13, TREX1, RASA3, ARHGEF12, TMED3, MMD, PADI4, SAMHD1, BBC3, DKK3, SLCO1B3, IGHV3OR16-7, IGHV3-69-1, IL22, AK3, TLR7, AHSP, PRKAG2, IL23A, BCL11A, KRT20, IL17RD, TRIT1,
PGPEP1, MOCOS, FBXW7, MEG3, RBM38, SOX6, LUC7L, CACNA2D3, ZC4H2, TTC7A, AICDA, ZNF471, IL21, BACH2, IGAN1, SLC39A8, P2RY12, DHX40, ZC3H12A, PRSS27, STK40, BRIP1, ATAD1, ATOH8, UBASH3B,
DUOXA1, ESAM, BOC, INTS4, ATP5IF1, MUC16, CTHRC1, IL17RE, EMB, CCDC26, B3GLCT, DIRAS1, IL23R, ZFPM1, BMPER, ASXL1, ARID2, SAMD14, JMJD1C, ALKBH3, OR10A4, ATP11C, TSPAN33, UOX, SMIM10L2A,
MIR22, SMIM10L2B, CXADRP1, WASH6P, SFTPA1, DNLZ, CRPPA, TEC, C20orf181, WASHC1, PSC, PCAT1, IFNL4, LINC01152, LOC102723407, LOC102724971, PCAT2, SKAP1-AS2, H3P10, H3P22
